PD232584
Homo sapiens, Probes & Drugs

Targets (5):
- PHKA2 (phosphorylase kinase regulatory subunit alpha 2): biochemical pActivity 4.95
- PKM (pyruvate kinase M1/2): biochemical pActivity 4.85
- RAB9A (RAB9A, member RAS oncogene family): biochemical pActivity 5.25
- RORC (RAR related orphan receptor C): biochemical pActivity 6.7
- SMN1 (survival of motor neuron 1, telomeric): biochemical pActivity 5.15
